Organism: Homo sapiens
Source: Gene Ontology annotations
Aspect: biological process
Evidence codes: IMP mutant phenotype

Genes annotated directly (1):
- MIR185 (microRNA 185): involved in, IMP PMID:27906433

Further genes annotated to more specific terms (13):
- MIR129-1 (microRNA 129-1)
- MIR133B (microRNA 133b)
- MIR130B (microRNA 130b)
- MIR34B (microRNA 34b)
- MIR186 (microRNA 186)
- MIR9-1 (microRNA 9-1)
- MIR495 (microRNA 495)
- MIR133A1 (microRNA 133a-1)
- MIR508 (microRNA 508)
- MIR873 (microRNA 873)
- MIR1-1 (microRNA 1-1)
- MIR326 (microRNA 326)
- MIR451A (microRNA 451a)

GO term: negative regulation of response to drug
Any process that stops, prevents or reduces the frequency, rate or extent of response to drug.
Identifier: GO:2001024
Parent terms: is a negative regulation of response to stimulus; is a regulation of response to drug
Regulates: negatively regulates response to xenobiotic stimulus
Child terms with annotated genes: negative regulation of xenobiotic detoxification by transmembrane export across the plasma membrane (13); negative regulation of cellular response to drug (1)
